# maturity-onset diabetes of the young type 14

Organism: Homo sapiens
Source: GenCC gene-disease validity submissions

Genes (1):
- APPL1 (adaptor protein, phosphotyrosine interacting with PH domain and leucine zipper 1): limited (autosomal dominant, Ambry Genetics); strong (autosomal dominant, Genomics England PanelApp); limited (unknown, Labcorp Genetics (formerly Invitae)) PMID:26073777 PMID:31264968; limited (autosomal dominant, PanelApp Australia) PMID:26073777 PMID:36208030

Identifier: MONDO:0014674
